GO term: glycine N-benzoyltransferase activity
Species: Bos taurus
Database: Gene Ontology annotations
Description: Catalysis of the reaction: benzoyl-CoA + glycine = N-benzoylglycine + CoA + H+.
Identifier: GO:0047962
Parent terms: is a acyltransferase activity, transferring groups other than amino-acyl groups
Aspect: molecular function
Evidence codes: IBA biological aspect of ancestor; IDA direct assay; IEA electronic annotation

Genes annotated directly (2):
- GLYAT (glycine-N-acyltransferase): enables, IDA PMID:457678; IEA; IBA
- LOC104974345 (glycine N-acyltransferase-like): enables, IEA
